# Epileptic encephalopathy

Organism: Homo sapiens
Source: DisGeNET, curated associations
Class: Disease or Syndrome

Associated genes (30):
- KCNA2 (potassium voltage-gated channel subfamily A member 2): score 0.46; GENOMICS_ENGLAND; 0 papers
- GNAO1 (G protein subunit alpha o1): score 0.45; GENOMICS_ENGLAND; 1 papers
- GRIN1 (glutamate ionotropic receptor NMDA type subunit 1): score 0.44; GENOMICS_ENGLAND; 3 papers
- CACNA1A (calcium voltage-gated channel subunit alpha1 A): score 0.43; GENOMICS_ENGLAND; 1 papers
- CHD2 (chromodomain helicase DNA binding protein 2): score 0.43; GENOMICS_ENGLAND; 1 papers
- DNM1 (dynamin 1): score 0.43; GENOMICS_ENGLAND; 0 papers
- FGF12 (fibroblast growth factor 12): score 0.43; GENOMICS_ENGLAND; 1 papers
- GABRA1 (gamma-aminobutyric acid type A receptor subunit alpha1): score 0.41; GENOMICS_ENGLAND; 1 papers
- GRIN2B (glutamate ionotropic receptor NMDA type subunit 2B): score 0.41; GENOMICS_ENGLAND; 1 papers
- SLC1A2 (solute carrier family 1 member 2): score 0.41; GENOMICS_ENGLAND; 1 papers
- GABBR2 (gamma-aminobutyric acid type B receptor subunit 2): score 0.41; GENOMICS_ENGLAND; 3 papers
- HNRNPU (heterogeneous nuclear ribonucleoprotein U): score 0.40; GENOMICS_ENGLAND; 2 papers
- SYNGAP1 (synaptic Ras GTPase activating protein 1): score 0.40; GENOMICS_ENGLAND; 1 papers
- DENND5A (DENN domain containing 5A): score 0.40; GENOMICS_ENGLAND; 2 papers
- SLC2A1 (solute carrier family 2 member 1): score 0.33; GENOMICS_ENGLAND; 1 papers
- ALG13 (ALG13 UDP-N-acetylglucosaminyltransferase subunit): score 0.32; GENOMICS_ENGLAND; 2 papers
- MAPK10 (mitogen-activated protein kinase 10): score 0.31; GENOMICS_ENGLAND; 1 papers
- SMC1A (structural maintenance of chromosomes 1A): score 0.31; GENOMICS_ENGLAND; 2 papers
- PLAA (phospholipase A2 activating protein): score 0.31; GENOMICS_ENGLAND; 1 papers
- GPHN (gephyrin): score 0.31; GENOMICS_ENGLAND; 1 papers
- KCTD3 (potassium channel tetramerization domain containing 3): score 0.31; GENOMICS_ENGLAND; 1 papers
- ACTL6B (actin like 6B): score 0.31; GENOMICS_ENGLAND; 1 papers
- ADSL (adenylosuccinate lyase): score 0.30; GENOMICS_ENGLAND; 1 papers
- FLNA (filamin A): score 0.30; GENOMICS_ENGLAND; 2 papers
- MTOR (mechanistic target of rapamycin kinase): score 0.30; GENOMICS_ENGLAND; 1 papers
- RYR3 (ryanodine receptor 3): score 0.30; GENOMICS_ENGLAND; 2 papers
- AIMP2 (aminoacyl tRNA synthetase complex interacting multifunctional protein 2): score 0.30; GENOMICS_ENGLAND; 1 papers
- NUP214 (nucleoporin 214): score 0.30; GENOMICS_ENGLAND; 1 papers
- MAGI2 (membrane associated guanylate kinase, WW and PDZ domain containing 2): score 0.30; GENOMICS_ENGLAND; 1 papers
- NEDD4L (NEDD4 like E3 ubiquitin protein ligase): score 0.30; GENOMICS_ENGLAND; 1 papers

UMLS: C0543888
